Arthrogryposis Multiplex Congenita
Homo sapiens, Enrichr library GeDiPNet 2023

Set type: genes associated with a disease
Resource: http://gedipnet.bicnirrh.res.in/

Genes (144):
TNNT3, ZNHIT3, SYNE1, ADCY6, KLHL40, FKBP10, MT-TQ, KIF14, MYH3, GBA1, CACNA1E, RFT1, CHAT, MAGEL2, ROR2, MT-TH, CNTNAP1, SCN5A, PLAGL1, MYOD1, CEP55, STAT3, GFM2, ERCC6, SOX10,
IBA57, GFPT1, ZFP57, NEB, MYPN, L1CAM, VPS8, STAC3, MUSK, CDK5, AUTS2, LMNA, SEPSECS, MT-TL1, MT-ND1, AGRN, MT-TS2, SLC5A7, SLC9A6, SLC35A3, MT-ND6, PLOD2, SLC18A3, PPP3CA, SETBP1,
SYT2, TNNI2, MT-TW, MECP2, TPM2, PLEC, ERBB3, GCK, VIPAS39, PSAT1, KAT6B, ATP1A2, KBTBD13, NUP88, MYH8, PLXND1, MT-CO1, RAPSN, ALG3, MT-TF, MYBPC1, MT-CO2, CHRNE, LGI4, ITGA6,
AIMP1, SLC25A1, PDX1, GLDN, VAMP1, FBN2, TRPV4, KIF5C, ABCC8, DHCR24, MTRFR, PHGDH, IL2RB, KCNJ11, TBCD, DYNC1H1, TRIP4, ZMPSTE24, MT-ND4, SMN1, INS, TPM3, CFL2, REV3L, PIGS,
RYR1, SNAP25, GBE1, TTN, TSEN54, HYMAI, ECEL1, LMOD3, ACTA1, BICD2, CHRNG, ZC4H2, UBA1, ERCC2, ERGIC1, ERCC5, FZD3, PIP5K1C, PIEZO2, HSPG2, VPS33B, SLC6A9, SHPK, ADGRG6, ASPM,
KLHL41, COL13A1, ITGB4, ZNF335, CHRNA1, ASCC1, MYO9A, ERCC1, GLE1, MT-TS1, KIF1A, MT-CO3, PSMB8, NEK9, CHST14, DOK7, BLTP1, MT-ND5, PI4KA
